Organism: Homo sapiens
Source: miEAA, GO Annotations indirect mature

microRNAs (111):
hsa-miR-218-5p, hsa-miR-503-5p, hsa-let-7f-5p, hsa-miR-484, hsa-miR-5692c, hsa-miR-497-5p, hsa-miR-519d-3p, hsa-miR-548ah-5p, hsa-miR-664b-3p, hsa-miR-6838-5p, hsa-let-7b-5p, hsa-miR-1252-3p, hsa-miR-331-3p, hsa-miR-3646, hsa-miR-186-5p, hsa-miR-20b-5p, hsa-miR-6833-5p, hsa-miR-106b-5p, hsa-miR-153-5p, hsa-miR-376a-2-5p, hsa-miR-646, hsa-miR-6074, hsa-miR-196a-5p, hsa-miR-4796-3p, hsa-miR-4668-3p,
hsa-miR-193a-3p, hsa-miR-616-3p, hsa-let-7e-5p, hsa-miR-495-3p, hsa-miR-302a-5p, hsa-let-7g-5p, hsa-miR-526b-3p, hsa-miR-93-5p, hsa-miR-579-3p, hsa-miR-1303, hsa-miR-877-3p, hsa-miR-4661-5p, hsa-miR-7-1-3p, hsa-miR-1277-5p, hsa-miR-17-5p, hsa-miR-532-3p, hsa-let-7c-5p, hsa-miR-4500, hsa-miR-155-5p, hsa-let-7i-5p, hsa-miR-5696, hsa-miR-548c-3p, hsa-let-7a-5p, hsa-miR-409-3p, hsa-miR-381-3p,
hsa-miR-545-3p, hsa-miR-125a-5p, hsa-miR-10b-5p, hsa-miR-4524b-5p, hsa-miR-27b-3p, hsa-miR-1272, hsa-miR-93-3p, hsa-miR-15a-5p, hsa-let-7d-5p, hsa-miR-16-5p, hsa-miR-1229-3p, hsa-miR-4699-5p, hsa-miR-1-3p, hsa-miR-222-3p, hsa-miR-3613-3p, hsa-miR-23b-3p, hsa-miR-6831-5p, hsa-miR-1307-3p, hsa-miR-3190-3p, hsa-miR-26b-5p, hsa-miR-195-5p, hsa-miR-7-2-3p, hsa-miR-202-3p, hsa-miR-24-3p, hsa-miR-337-3p,
hsa-miR-615-3p, hsa-miR-92a-3p, hsa-miR-3162-3p, hsa-miR-3685, hsa-miR-4524a-5p, hsa-miR-361-5p, hsa-miR-25-3p, hsa-miR-140-5p, hsa-miR-424-5p, hsa-miR-15b-5p, hsa-miR-664a-3p, hsa-miR-10a-5p, hsa-miR-5692b, hsa-miR-335-5p, hsa-miR-92b-3p, hsa-miR-5688, hsa-miR-20a-5p, hsa-miR-3609, hsa-miR-296-3p, hsa-miR-324-5p, hsa-miR-5692a, hsa-miR-320c, hsa-miR-384, hsa-miR-193b-3p, hsa-miR-4445-5p,
hsa-miR-1468-3p, hsa-miR-4458, hsa-miR-1250-3p, hsa-miR-1285-3p, hsa-miR-202-5p, hsa-miR-545-5p, hsa-miR-34a-5p, hsa-miR-3927-3p, hsa-miR-548p, hsa-miR-98-5p, hsa-miR-106a-5p

microRNA set: U1 snRNA binding (GO:0030619)
